Organism: Mus musculus
Source: Enrichr library MGI Mammalian Phenotype 2017
Set type: genes associated with a phenotype

Genes (18):
- Atp7a (ATPase, copper transporting, alpha polypeptide)
- Cd86 (CD86 antigen)
- Cln8 (CLN8 transmembrane ER and ERGIC protein)
- Cntnap1 (contactin associated protein-like 1)
- Cx3cr1 (C-X3-C motif chemokine receptor 1)
- Dbnl (drebrin-like)
- Dnm3os (dynamin 3, opposite strand)
- Dst (dystonin)
- Galc (galactosylceramidase)
- Lama2 (laminin, alpha 2)
- Ncor2 (nuclear receptor co-repressor 2)
- Nek7 (NIMA (never in mitosis gene a)-related expressed kinase 7)
- Notch3 (notch 3)
- Ptpn9 (protein tyrosine phosphatase, non-receptor type 9)
- Spart (spartin)
- Sptbn4 (spectrin beta, non-erythrocytic 4)
- Ttpa (tocopherol (alpha) transfer protein)
- Vegfa (vascular endothelial growth factor A)

Gene list: MP:0000754 paresis
